Organism: Gallus gallus
Source: Gene Ontology annotations
Aspect: biological process
Evidence codes: IBA biological aspect of ancestor; IEA electronic annotation; ISS sequence or structural similarity

Genes annotated directly (9):
- SMU1 (DNA replication regulator and spliceosomal factor): involved in, ISS
- RBM24 (RNA binding motif protein 24): involved in, ISS; IBA
- KHDRBS1 (KH RNA binding domain containing, signal transduction associated 1): involved in, IBA; IEA; ISS
- RBFOX1 (RNA binding fox-1 homolog 1): involved in, IEA; IBA
- ARGLU1 (arginine and glutamate rich 1): involved in, ISS; IEA
- RBFOX2 (RNA binding fox-1 homolog 2): involved in, IEA; IBA
- EIF4A3 (eukaryotic translation initiation factor 4A3): involved in, ISS
- RBPMS2 (RNA binding protein, mRNA processing factor 2): involved in, ISS
- RBFOX3 (RNA binding fox-1 homolog 3): involved in, IEA; IBA

Genes annotated directly: involved in, IEA (18):
- RBM47 (RNA binding motif protein 47)
- PUF60 (poly(U) binding splicing factor 60)
- RNPS1 (RNA binding protein with serine rich domain 1)
- THRAP3 (thyroid hormone receptor associated protein 3)
- REST (RE1 silencing transcription factor)
- WTAP (Wilms tumor 1 associated protein)
- DDX17 (DEAD-box helicase 17)
- TRA2B (transformer 2 beta homolog)
- TIA1 (TIA1 cytotoxic granule associated RNA binding protein)
- NSRP1 (nuclear speckle splicing regulatory protein 1)
- DDX5 (DEAD-box helicase 5)
- THUMPD2 (THUMP domain containing 2)
- FMR1 (Fragile X messenger ribonucleoprotein 1)
- HNRNPU (heterogeneous nuclear ribonucleoprotein U)
- LOC101749377 (heterogeneous nuclear ribonucleoprotein L-like)
- PTBP1 (polypyrimidine tract binding protein 1)
- RBM10 (RNA binding motif protein 10)
- SRRM4 (serine/arginine repetitive matrix 4)

Genes annotated directly: involved in, IBA (17):
CELF1, CELF2, CELF3, LOC100859276, LOC121107541, RBM11, RBM14, RBM7, SRSF1, SRSF10, SRSF2, SRSF3, SRSF5, SRSF5A, SRSF7, SRSF7L, YTHDC1

Genes annotated directly: involved in, IBA; IEA (7):
- A0A8V0XD43
- CELF4 (CUGBP Elav-like family member 4)
- CELF5 (CUGBP Elav-like family member 5)
- CELF6 (CUGBP Elav-like family member 6)
- RBM15 (RNA binding motif protein 15)
- RBM15B (RNA binding motif protein 15B)
- RBM25 (RNA binding motif protein 25)

GO term: regulation of alternative mRNA splicing, via spliceosome
Any process that modulates the frequency, rate or extent of alternative splicing of nuclear mRNAs.
Identifier: GO:0000381
Synonyms: regulation of alternative nuclear mRNA splicing, via spliceosome
Parent terms: is a regulation of mRNA splicing, via spliceosome
Regulates: regulates alternative mRNA splicing, via spliceosome
